ZNF384 human tf ARCHS4 coexpression
Homo sapiens, Enrichr library ARCHS4 TFs Coexp

Set type: genes whose expression correlates most with the named gene across public RNA-seq samples
Resource: http://amp.pharm.mssm.edu/archs4

Genes (299):
TYK2, NELFB, FBRS, HIRA, GNAI2, GRK2, CHD3, CSK, GMIP, DBT, KAT14, RP11-563H6.1, CPSF7, RPL28, KDM5C, REXO1, POLR2A, ATXN2L, PRKD2, ZHX1-C8orf76, CIZ1, TKT, MED12, TMEM250, RELA,
FHIT, WAS, SMG5, SRRT, TATDN2, PACS1, KDM2A, TCIRG1, SHC1, SRRM2, UBALD1, USF2, GANAB, GCN1, MED13, RP11-25I15.1, ZNF598, MRPL38, RTEL1, ARHGDIA, ZNF836, TIGD5, PKN1, RP11-447H19.4, TRAPPC10,
MTA2, MINK1, PTPN23, CMTR2, MED25, RAC2, ITGAL, TBC1D10C, ACIN1, ANKZF1, LENG8, WDR6, NDOR1, INO80E, SNRNP70, PRPF8, MOB3A, VPS51, TAF15, SNRNP200, RP11-345J4.6, ATP13A1, LRCH4, ARFGAP1, ATP5MGP3,
ARHGEF2, TRIM8, ENSA, ANP32A, SF1, SZRD1, GNB2, PMVK, ARHGAP30, MBD6, LASP1, BCL9L, ACTR2, PCBP1, STAT6, SP140L, FCGR3A, CARM1, MOGS, BTN3A2, RNF44, ARHGEF1, AXIN1, SUGT1P2, BAG6,
IRF1, AC079834.1, ZNF71, TRRAP, PCNX3, RP11-812I20.2, TRBV13, PRR12, NEURL4, TLN1, WDTC1, CAPNS1, ASXL1, DVL3, PRPF19, SYMPK, AC007563.4, RP11-544A12.5, MCL1, RNPEPL1, HCFC1, RP1-191J18.65, FZR1, DIAPH1, INTS1,
AP4M1, SUPT6H, RP11-274B21.1, OGFR, MLLT6, KMT2A, RALY, ATP5MG, NUP210, FTH1P7, TSHZ1, INPPL1, UBTF, CHTF8, RAB35, SF3A2, CTDNEP1, SETD1A, ILF3, RAPGEF1, USP19, ATN1, RP13-977J11.5, METAP1D, GTPBP2,
PRRC2B, DENND4B, TRABD, DUS1L, PLAC8, PTBP1, NACC1, STRN4, EFHD2, RPL23AP42, TSC22D4, DHX40P1, GAK, DAZAP1, NOP53, TAOK2, FPGS, RP4-575N6.2, RPS27P29, MRPL14, POM121, FLI1, AC005251.3, WDR1, EML3,
SF3A1, SART1, FUS, TRIM28, MEN1, CIC, PPP1R12C, DCAF15, PRMT2IP, CHERP, SUPT5H, SENP3, HNRNPUL2, MAEA, IKBKB, CTDSP1, DENND2D, SMCR8, NRBP2, KMT2B, KLF13, FTH1P16, PPP1R9B, BAZ2A, TSEN15,
EDC4, PXN, HNRNPUL1, SH3BP1, KHSRP, TGFB1, RPL37AP8, SEC16A, ABHD14B, ERF, SEPTIN9, RAB5C, EEF2, CRTC2, CCAR2, UBE2Z, ZBTB7A, MYO9B, STK40, ATP6V0C, AKT1, AP000687.1, SCAF1, MSL1, FAM78A,
CAPN15, TMEM259, BRD2, MDC1, LDB1, RUSF1, PPP6R1, AC006445.6, DHX38, SETD1B, ZNF865, ABHD17A, RAVER1, GGA3, HNRNPUL2-BSCL2, POM121C, PRKCSH, PBX2, TRAF7, HDAC10, XAB2, WIZ, FBRSL1, GPSM3, GNB1,
CD300A, MAML1, FGFBP2, CSNK1G2, DDX39B, GATAD2A, SRCAP, TEX261, SYVN1, ISY1-RAB43, TSR2, HUWE1, CLASRP, ANKRD52, MAZ, H3P16, RP11-296P7.4, BTBD2, CPSF1, MED15, ZBTB7B, TMEM214, MSN, ZDHHC8, SIN3B,
PHF11, NBEAL2, RPL32P33, SBF1, CNOT3, ZMIZ2, CLUH, U2AF2, SREBF2, APH1A, UPF1, CD160, NCOR2, ATXN7L3, PPP1R18, PRRC2A, HNRNPL, DNPH1, DNM2, KCNAB2, DDX23, ZNF592, ANAPC2, KMT2D
